Set: lymphoblastic leukemia
Species: Homo sapiens
Database: Harmonizome dataset DISEASES Text-mining Gene-Disease Association Evidence Scores
Description: A leukemia that has_material_basis_in lymphoblasts (immature white blood cells). (Human Disease Ontology, DOID_1037)
Set type: disease
Association: gene-disease associations from automated text-mining of biomedical literature
Measurement: association by text-mining

Genes (1459):
CD5, ASRGL1, CD19, CD38, IGH, IGHV5-51, ETV6, TAL1, CD22, CD7, TCL1A, TCF3, PBX1, BCR, ABL1, IKZF1, CD34, NOTCH1, IL2, CD4, CD33, RUNX1, TP53, CD52, IL2RA,
CHL1, DNTT, TLX3, PAX5, ACP3, HBZ, LMO2, TLX1, CRLF2, ATM, LYL1, CD79B, TPMT, NUP214, CR1, CD40, SLC35B2, FLT3, CD40LG, CCND1, SYK, NCAM1, PAX2, CNTN2, BTK,
IGHV3-21, IFNA1, EVPL, ADA, BCL11B, BCL3, CDKN2A, CDA, CD9, PREB, FUT4, ITGAE, KMT2A, ASNS, LMO1, ARID5B, BCL2, IGHV3-9, BAX, IGHV4-39, TARP, IGHV1-69, IL7, HLA-C, AKT1,
CLLU1, TRAC, B2M, CSF2, BCL2L1, BCL2L11, TMEM132D, FBXW7, IGHV4-34, MTHFR, TXN, NR3C1, LCK, SIGLEC10, ABCB1, ITGAX, CD37, AFF1, PNP, B3GAT1, HRAS, MPO, CD79A, ANXA5, DCK,
HLA-A, JAK2, CD2, EBF1, IL4, CASP3, XIAP, CXCL12, P2RY8, TNF, MTAP, NT5E, TFRC, CD80, MDM2, CD24, ATL2, DLEU2L, BCL6, IGHJ6, TCL1B, CCND2, AICDA, LYN, IRF4,
ICAM1, PTHLH, CD27, IGKV2-30, MTOR, BIRC5, IL3, SERPINH1, TNFSF13B, OAT, CD44, JAK3, CREB1, REL, SRC, TYMS, CASP8, CENPV, LEF1, CD58, CD86, ATR, BIRC3, ITGA4, JAK1,
MME, MNX1, MLLT1, ITGAM, WT1, CEBPE, IGKV1-39, MIR223, CD72, CCR7, RANBP17, TNFSF10, RB1, ITGAL, MLLT10, PHF6, JUND, CCND3, TAL2, GSTM1, FPGS, CDKN1B, CLEC12A, AGO2, MYB,
PTPRC, DHFR, IFNA2, GSTT4, GSTT1, HOXA9, COLEC10, STAT3, FER, PRAME, CDKN2B, ROR1, BCL11A, HOXD9, ITGA5, HLF, RAG2, CASP8AP2, GSTA4, FMOD, JUN, GSTA3, PARP1, CD200, CSF3,
GSTA2, CDK4, GSTA1, CD69, PTEN, FASLG, CXCR5, SERPINC1, IGHJ3, ZAP70, DLEU1, MTRR, ADAM29, ABCC3, GGH, CDK6, NFKBIA, RAP1GDS1, CARS1, SLC6A7, CRKL, MTCP1, CD8B, GZMB, TK1,
FCMR, SHMT1, HDAC9, SELL, TCTA, PLVAP, STAT1, FOXP3, ALPL, DAPK1, ALPG, ALPP, CASP9, CD70, IL7R, TCF12, FCRL1, CCL19, IL2RG, TGFB1, RAG1, HCLS1, PTPN11, CREBBP, MYC,
BIRC2, IL6, PRKDC, MTR, CCR5, IPO4, VAV1, RELA, WNT16, SOX11, SH2D1A, TLR9, HLA-G, FOS, ITPA, FCER2, CCL3, BLNK, MLLT3, KRAS, SLC29A1, SLC19A1, PMAIP1, TOM1, ID4,
ALB, CDKN1A, CDK2, MVP, NOTCH2, PIDD1, ABCG2, NOTCH2NLA, AVEN, NRAS, IL15, RCSD1, IGHV4-59, TBL1XR1, PICALM, NT5C2, MNDA, NFKB2, GSTP1, IGHV3-7, HPRT1, NSG2, IGHJ4, CSF3R, CXCR4,
C1QBP, SPIB, LTA, CD74, FAXDC2, CD6, RARA, USO1, PRF1, PRDM1, MIR17, NOL4L, HDAC1, XRCC1, PIGA, SP140, HSP90AA1, CXCL13, CADM1, TIA1, APAF1, MS4A1, DGUOK, CXCR3, FANCL,
GLIS2, AKAP17A, NDUFAB1, MYH11, MCL1, CR2, ETS1, TOP1, GRB2, GATA2, H2AX, SLC29A2, NUP155, SPRYD7, TCL6, IGKV3-20, MEIS1, IL1B, MAML1, NOTCH4, IGLJ2, PDLIM7, XPO1, SLCO1B1, CYP1A1,
CDR2, ELL, IGHJ5, IGKV1-5, CNOT6, MTHFD1, LPL, CD160, ALK, TNFRSF13C, IL1A, PTPA, IL2RB, ERVW-1, ARHGAP20, IGKV1D-42, IL10, NKX2-5, RFC1, FN1, GATA3, NUP98, IGHV1-8, MAP3K20, KIR3DL2,
PDE4A, IBTK, C19orf48P, NOTCH3, VCAM1, MECOM, PDE3B, GFI1, ABCC4, CD83, CD59, FXYD5, FGF2, RELB, LORICRIN, IGHV3-11, SLITRK1, CDK9, FADD, HOXA10, THPO, THY1, EIF3A, DCTD, SEPTIN6,
CFAP90, BCL2A1, ABL2, EPS15, BACH2, FCRL5, TNFSF8, MTX1, SEPTIN10, CSF2RA, PIM2, HLA-DRB1, ZNF384, PDE7B, TNFRSF1A, TRAF3, PLEKHA2, EZH2, FLT1, BST1, IGHV3-74, DEK, TERT, FYN, USP32,
ACOXL, TARS1, TSPAN7, EP300, BMF, MIRLET7B, CD55, USP20, EML1, PTH, CD247, BIRC7, TYRO3, POT1, KIR2DL1, CCL21, IGF1, CALM1, TLR7, HMMR, BMI1, TYK2, CD3D, SF3B1, INPP5D,
FGR, F3, CCL4, LPO, PDE7A, PHYH, RPS6KB1, KLRK1, CD96, WNT9A, DAZAP1, LSP1, EPOR, MAPK1, BTBD18, SACM1L, ANK1, KCNRG, STAT5B, CD68, DIABLO, BLK, MIR19A, ICAM2, GZMM,
ABCC1, DNMT3A, VEGFA, KLF10, IDH1, GLS, RBPJ, IKZF2, ZHX2, CILK1, RAC3, IGLV7-43, ACTG1, INTS10, IGHJ1, ZNRF1, OR8U1, IGHV3-15, TRAM1L1, DDX51, BORCS5, LOH12CR2, PAN3, ZBTB16, BLACE,
LCP2, EIF2AK4, BAALC, MMP9, FGFR1, HLA-B, PPP2R5C, AUTS2, GNG8, GNG12, H3-3B, H3-3A, MRO, MERTK, MKI67, MYD88, PCNA, LYZ, ABCB4, CARD11, HSPA4L, IDH2, GUSB, KCNG1, CCL22,
STIL, ACTB, F2, PTPRD, FCRL2, YPEL5, NOG, H3-7, RAC1, CDK7, KIR3DL1, FHIT, PTK7, IGFBP3, NFAT5, ACP5, LMO3, PTER, KLRC3, CD276, DNMT3B, HSPA4, APRT, ZNF282, IGKJ1,
IGKJ2, CNOT6L, IGHV2-5, IGHV1-18, IFNA10, HLA-DOA, PLEK, PTPN12, GLS2, CD3G, FMNL1, TRAF5, ABCC2, F8, PLG, CAT, SEMA4D, OCA2, MSH3, IGHV3-30, NUMB, NQO1, TF, LILRA4, DGCR8,
LEP, DPH7, IGKV3-11, IGHV3-48, AGPAT4, IGHV3-72, MRPL50, COMMD3, IGFBP2, RAPGEF1, TCFL5, SOX4, FAS, PIP4K2A, MPL, PIK3CD, SHISA2, DDX3X, GAPDH, TNFRSF10A, ERCC2, ATIC, CARTPT, JUNB, RNF217,
CHST9, HBA2, BCL10, PACSIN2, PANX3, PMEL, CCL17, BBC3, CASP2, CLEC4C, CCNC, MIR221, MIR222, CD1D, GIPC2, AFF4, NFKBIE, P2RX7, EPO, POLL, SEPTIN5, DOK1, CD1A, ULBP1, CCR6,
HPGDS, HBA1, STAT6, ECH1, PEG10, IL3RA, SETDB2, CMC4, HOXB7, DTX1, NPM1, ATP9A, MLLT11, ITGB7, NHLH2, CXCL9, GPM6A, FCRL6, KAT2B, BCL2L13, PDGFRB, LAMP1, RAI2, CDKN2C, MAF,
ULBP3, CDR1, PNO1, RASGRP1, ENTREP2, NKX2-4, AFM, GADD45A, CTLA4, AURKB, CDKN2D, PROM1, SKP1, PCGF6, EFNA4, MLLT6, SERPINB9, FAT1, RALGPS1, GNPDA1, ANKRD34B, TRBV2, NF1, XRCC6, NRP1,
AFDN, HLA-DPB1, TBX21, C11orf21, UBASH3B, ETV5, MYCN, OGFOD1, H1-2, RASSF7, IL9R, LIG4, JAG1, CHEK1, NOMO1, USE1, RAD51, PPP2R3A, PROS1, NIBAN3, H2AC6, FOXP1, AIFM1, RMDN2, INS,
ARHGAP24, CFLAR, HACD4, DNMT1, CEACAM6, CYGB, CABS1, MEF2C, IFNB1, RASGRP4, HIPK1, FCGR1A, TAF15, BTG4, UHRF1, HOXC8, OSBPL3, RUNX1T1, CPNE7, EIF4EBP1, ZFYVE19, PTPRJ, CDX4, TNFRSF8, PLXNB1,
ATN1, NUP188, RUSC2, IGHV6-1, DHX32, PSME3IP1, EIF2AK3, MSH2, TNFRSF18, RCC1, IFNA21, NUDC, TRAF1, NPTXR, SOD2, LIG1, EVI2B, BECN1, KIF3B, DLX4, SEPTIN9, DUSP16, PARP11, CCNB1, MALT1,
GPR19, SH2B3, EIF4E, XBP1, KLK10, RASSF10, FTL, FTH1, CD48, PLCG1, IPCEF1, CREBL2, GPM6B, CT45A2, CT45A3, SLC22A16, OTUD7B, GALNT11, IFT57, IL5, TRIM37, GUCY1B2, LDB1, OPRK1, SFRP5,
GPX5, LIG3, DNAJA1, IFNA17, CEP170B, SFRP2, SRRM2, GPX4, XPO7, C9orf78, HOXA6, SPIDR, FAM133B, DUSP3, SFRP4, PRDM14, HOXA4, CD47, DOCK10, PTPN3, HCK, FRG1BP, IGKC, AGAP1, TADA1,
TIGAR, WBP1L, TXNIP, IL21, TRIB2, DAXX, FSTL3, G6PD, ANXA1, IGHV3-64, DROSHA, KAT6A, DLL4, GPX1, PRKAG1, PKHD1L1, CYP2D7, CRY1, ENTPD2, CYLD, ARHGAP27, ITGA3, ARHGAP23, ITGB2, MARCKSL1,
CALM3, CALM2, OARD1, TERF1, PHB1, HIPK3, MIR100, UNG, PDE4B, USP10, LEPR, CYP2D6, ADD3, MRE11, SDC1, PDE1B, OXA1L, CYP2E1, C6orf15, ZNF382, TCF7, SH3GL1, N4BP2, GRAMD1B, ADAM21,
TAX1BP1, NUB1, SSBP2, C1RL, MIR146A, APPL1, CSN2, PPP1CB, PDGFRA, IGHV3-13, HOXA13, ACP1, PI3, OSTC, CRYZ, JAG2, CALCA, PTPRG, MAPK8, ZMAT4, PMPCB, CELA2A, CRP, ZNF101, LDHA,
NNAT, CD81, MAFB, AFF2, MIR21, TRIO, FRYL, CHFR, PACSIN3, ARHGAP26, MMUT, MLH1, MIR31, IGF1R, GATA1, ICAM3, HOXD13, CRNN, KLRC1, ADGRF1, NCKAP5, ARHGAP12, SBF1, PFKFB2, PPP2R5A,
CCNJ, RAD50, PLAG1, BCL7C, ARHGEF1, FCRL3, HERC1, CD8A, SPAG6, FOXO3, CXCR1, ST13, MRPS7, REV3L, MYO1G, EPHA5, BAG1, HOXD4, FRMD4B, ULBP2, FCGR3A, TARBP1, RCBTB1, DLL1, FUT7,
CAMLG, NHLH1, HLA-DRB5, REXO2, CRADD, CABIN1, PNPT1, SEPTIN11, VWF, PCDHGA12, CBL, ALDH1A1, CDC42, AKT2, CSN1S1, HPX, BKGD, RAD54L, ANGPT2, NAAA, FIP1L1, MCF2, RANBP1, HLA-DRB4, KMT2B,
GGT7, TSPO, S100A10, WNT5A, ADK, IGLJ3, PHLPP1, SPTSSB, PILRB, NDUFB1, ITGA10, MX1, PIBF1, NCOA2, CDKN1C, ASXL1, AKAP13, TMSB4X, PTGR2, WWC2, HNRNPH1, TNFSF4, IGLV1-44, CCNA1, ABCA2,
WWC1, LATS2, DNAJC1, GZMK, CDC42EP3, LY9, SFRP1, LGALS4, PRDM11, DAP, IL9, BAK1, VENTX, TMEM176A, SPOCK3, RPL38, EEF2, NFYB, H1-6, PLCG2, ERAS, HLA-DQB3, CYP3A5, NTAN1, GADD45B,
DPF3, MYADM, NECTIN2, RIC1, KCNK15, IGHV1-2, WNT3, LHX1, YARS1, FUCA2, RNASEH2A, FCRL4, CKAP2, TRIM8, NGFR, PBX3, CHEK2, ST8SIA1, LAG3, NSA2, BRWD3, CCL3L1, KMT5A, API5, CPEB1,
UBE2Q1, MIR107, MAP4K5, PPIG, FUT2, MANSC1, PKMYT1, SLC3A2, FCSK, CPSF6, CREM, SKP2, DNAH8, RACGAP1, GNG2, FER1L4, ITGA6, CXCL8, CSF1R, ERCC1, ARHGAP25, AK3, HIVEP1, HFE, PRKCB,
PRKN, GTF2B, GGT2P, ASPNAT, CCDC50, CMBL, MX2, IGLV2-8, LGMN, GNLY, HLA-E, CD1B, MSI2, TRIM13, NABP1, MED10, LMO4, ST8SIA6, STRBP, MYBL1, CD151, B4GALNT1, RASA2, RAB1A, FOXN2,
NFKBIB, FSHB, TSC22D1, MIR130B, RPS25, CCL27, REXO4, LIMD2, PDCD11, ZNF10, MYL9, MYL12B, RPL8, MUM1, LTV1, CDC23, CCDC88C, GNGT2, RAB5B, SEZ6L2, FBXW10, PRDX5, NUBPL, INSIG1, POMP,
TNFSF11, CHPF, FOSL1, FAM20C, MTA1, PPM1D, RYBP, ZEB1, CAND2, CDX1, CTRC, SYNJ2, SELE, ZFP36, NAV3, ACP2, ASXL2, USP44, FOLR3, PATJ, RNASET2, ID2, DYNLT1, HSPA9, GPR62,
ARHGAP32, E2F4, SRF, PANX2, IFNGR2, AMT, TSPAN1, CCR8, ELF1, DPH5, UPF1, TNFRSF11B, CFAP20, KLRD1, CAV1, LYAR, ENC1, RIN3, BSN, ICOSLG, CNTN3, GEMIN4, SULF2, ELF2, FOXN3,
IL15RA, TNFAIP3, VAC14, POU2AF1, CLEC3A, DACT3, CT45A1, CLEC2B, IFITM1, PPP1R15A, POFUT1, KIR2DS4, BCAS3, MYL12A, LDHC, CLEC10A, ZNF350, NBPF10, HMCES, SOCS1, PPP1CC, ZFYVE9, IKBKB, LMLN, LFNG,
APOBEC3G, UTF1, MICA, CSPG4, SEMA4C, DFFB, ETV7, GLOD4, IL17RB, MSH5, MADCAM1, GYPE, LECT2, ENDOG, PIAS3, STAC, GIPC3, MMP11, CXCR2, TPP1, CCR9, STK25, MYLIP, BTLA, JARID2,
GPRC5A, AKTIP, PPP1CA, PARP9, NUDT1, CCL25, PEBP4, IPO5, MYBL2, PLIN3, RGS19, TPRG1L, HSD17B1, INTU, CTF1, ELL2, FOLR2, AP2M1, SRM, NCR1, CIAPIN1, RIN1, ACP4, NPAT, UGCG,
CDX2, PPARGC1B, LMNB1, KLF7, SULF1, MAP3K5, MAPRE2, MIXL1, INCA1, DCC, GFRA2, CTPS2, IFNGR1, SERPINB6, PSMB5, MTMR6, SARS1, RPL12, AXIN1, ZEB2, PLAAT4, KLRA1P, GCAT, MSMB, PTPRT,
TCERG1L, DDN, CTPS1, OSM, HAVCR1, PRAP1, S1PR1, STEAP1, CXXC5, SFPQ, PDIA6, FARP2, FBXO17, CPSF1, SMG6, COLQ, H2AC14, H2AC7, H2AZ2, TNFRSF14, CNTFR, SERPINI2, H2AB2, PPP1R13L, MACROH2A2,
H2AB1, ARHGDIB, H2AJ, H2AC12, CASP7, HES1, ARHGAP19, VANGL2, RAD52, DUOXA1, H2AC17, PMS1, JAM3, CD99, CD84, GLI3, NFKBID, DVL3, H2AC8, H2AC4, ATG2B, TUG1, SYN2, IGLV3-21, LBR,
CNTN1, CXCL2, THRAP3, H2AC11, GIPC1, XCL2, RRM1, POU3F1, RPA2, SEMG1, U2AF1, CTSA, NLN, TP53I3, GMIP, LDB3, BCL2L12, TMEM176B, MACROH2A1, FSCN3, DKK1, GALNT16, ZNF280B, GLI2, DDR1,
ABI3, REM1, THBS2, TPH1, ZBTB4, MS4A8, TFAP2C, IGHD3-10, SUSD2, HOXA5, COX6B1, FCRLA, NKX3-1, SLC5A8, HRC, MTERF1, FUCA1, FSCN2, CHST8, F10, ARHGAP22, SERPINB8, ARHGAP17, ZRSR2, NOX5,
SEBOX, KAT6B, CD180, MS4A4A, MYO6, FMN2, GPR176, CARD6, IARS1, WNT5B, NALF2, RAB11B, FGA, KLRC4, ETS2, P4HB, GGT1, DMRT2, ARHGAP9, TNFSF18, TET2, SYN3, PIN1, DYNC1H1, SMAD3,
ADD2, COBLL1, GH2, NUPR1, ZNF436, MARK2, ICOS, MARCKS, PTH1R, CD28, ACOX3, PTTG1, WNT10A, MKNK1, POLR2A, MIB1, TNFRSF9, BIRC8, DPP7, IGHA1, EIF2AK2, SRGAP1, NTRK3, PIK3IP1, CIITA,
PLD1, SOX14, NFYA, BFSP2, CCNE2, COX7B, NPTN, SESN1, CD244, RUNX3, ANAPC1, IGLV1-50, BID, RAD51D, NAV1, SERBP1, DVL2, SCX, CHPT1, NADK, FAF1, ANPEP, LDHAL6B, PPP2R5E, RGS1,
IGLV1-36, FGF19, HVCN1, APEH, PTMS, SERPINB1, BMAL2, HOXB8, AXL, COX6C, SPI1, RASSF3, ATP6AP1, CDC27, PANX1, TNFSF9, NELFCD, FSCN1, ZBTB25, CDAN1, ERBB4, NGF, NOL9, RAD51AP1, UBE2N,
TPR, PIM3, RORA, PDE8A, ARID4A, NPRL3, NFIB, GRM1, HDAC7
